# 18689800-TableS5

Organism: Homo sapiens
Source: Harmonizome dataset GeneSigDB Published Gene Signatures
Set type: PubMedID
Association: gene-PubMedID associations by PubMedID of publication reporting gene signature
Measurement: association by data aggregation

Genes (790):
ABL1, ACTB, ACTR1B, ACVR1B, ACVR2A, ADM, ADORA2A, ADRA2A, AEBP2, AFF1, AKAP13, AKT1, ALYREF, ANP32A, AP2A2, APBA2, APBB1, APBB2, APC, APEX1, APLP1, APLP2, APP, ARHGAP35, ARID1A,
ARID3A, ARID4B, ARNT2, ASXL1, ATF2, ATF3, ATF4, ATF5, ATF7, ATF7IP, ATM, ATN1, ATP2B4, ATP2C1, ATRX, ATXN3, BASP1, BAZ2A, BCKDHA, BCL10, BCL9L, BCLAF1, BCOR, BCR, BIRC2,
BMP7, BMPR1A, BMPR2, BPTF, BRD7, BRD8, BRF2, BTAF1, BTF3, BTG1, BTG2, BTRC, CALR, CAMK2D, CAMKK2, CARM1, CASK, CASP3, CAV1, CAVIN1, CBFB, CBX1, CBX3, CBX5, CCNA2,
CCNB1, CCND1, CCND2, CCNDBP1, CCNH, CCNK, CCNT2, CD44, CDC25B, CDC42, CDC5L, CDCA4, CDK2, CDK3, CDK7, CDK8, CDK9, CDKN1A, CDKN1B, CDKN1C, CDR2, CEBPB, CEBPZ, CENPF, CHAF1A,
CHD1, CHD2, CHD3, CHD4, CIAO1, CITED2, CNBP, CNN1, CNOT7, COP1, COPS5, CRABP2, CREB1, CREB3L4, CREBBP, CREBL2, CREM, CRK, CRKL, CRTC1, CSNK1E, CTBP1, CTBP2, CTDSP1, CTDSP2,
CTDSPL, CTNNB1, CTNNBIP1, CUL1, CUL4A, CXCL12, DAP3, DAXX, DDB1, DDB2, DDX5, DDX54, DEAF1, DEDD, DEK, DHX9, DIXDC1, DKK3, DLL1, DMTF1, DNAJA3, DNAJB6, DNMT1, DNTTIP1, DR1,
DRAP1, DUSP1, DUSP22, DUSP3, DUSP4, DVL1, DYRK1B, E2F1, E2F3, E2F4, E2F5, E2F7, ECT2, EDF1, EEF1D, EGR1, EID1, EIF2S1, EIF4G2, ELF2, ELK1, ELK3, ELL, ELL2, ELOA,
ELOB, ELOC, ELP1, ELP3, ENO1, EP300, EPC1, EPN2, ERBB2, ERBIN, ERCC2, ERCC3, ERF, ESRRA, ETF1, ETS1, ETS2, ETV1, ETV6, EWSR1, EZH2, F2R, FADD, FGFR1, FHIT,
FKBP1A, FLII, FN1, FOS, FOSB, FOXA2, FOXD3, FOXK2, FOXM1, FOXP1, FOXP4, FRAT1, FUBP1, FUBP3, FZD2, FZD3, FZD6, FZD7, GABPA, GABPB2, GAS6, GJA1, GLI2, GLI3, GLMN,
GNA12, GNA13, GNAQ, GRB10, GRB2, GRIP1, GRK2, GRN, GSK3B, GSTP1, GTF2A1, GTF2A2, GTF2B, GTF2F1, GTF2F2, GTF2H4, GTF2I, GTF3C1, GTF3C2, GTF3C3, GTF3C4, GTF3C5, HCFC1, HDAC1, HDAC10,
HDAC2, HDAC3, HDAC5, HDAC9, HES1, HES6, HGS, HIF1A, HIP1, HIPK2, HIRA, HLTF, HMGA1, HMGA2, HMGB1, HMGB2, HMGN2, HOXA2, HRAS, HSBP1, HSF1, HSP90B1, HTATIP2, ID1, ID2,
ID3, ID4, IFNAR1, IFRD1, IGF2, IGFBP2, IGFBP3, IGFBP4, IGFBP5, IKBKB, IL2RA, IL6ST, ILF2, ILF3, ILK, ING1, INHBE, INPPL1, IQGAP1, IRAK1, ITGA5, ITGA6, ITGAV, ITGB1, ITSN1,
IVNS1ABP, JARID2, JAZF1, JMJD1C, JUN, JUNB, JUND, JUP, KAT6A, KAT6B, KHDRBS1, KHDRBS3, KLF16, KLF5, KLF6, KLF7, KMT2A, KPNA2, KRAS, LBH, LEP, LEPR, LGALS1, LHCGR, LIMD1,
LITAF, LMCD1, LMNA, LMO4, LRCH4, LRRFIP2, LYN, MACF1, MAFF, MAGED1, MAML1, MAP2K1, MAP2K5, MAP2K7, MAP3K1, MAP3K11, MAP3K2, MAP4K4, MAPK1, MAPK14, MAPK3, MAPK7, MAPK8, MAPK8IP1, MAPKAPK2,
MAPKAPK3, MAX, MAZ, MBD1, MBD2, MBD3, MCM5, MCM7, MCRS1, MDM2, MDM4, MECP2, MED12, MED28, MED4, MEF2A, MEF2B, MEF2D, MEIS2, MEN1, MIF, MNAT1, MNT, MPG, MRTFB,
MSX1, MSX2, MTA1, MTF1, MTPN, MXD3, MXD4, MXI1, MYBBP1A, MYBL2, MYCBP2, MYCN, MYD88, MYEF2, MYH9, MYO6, MZF1, NAB1, NAB2, NAP1L1, NCAM1, NCOA1, NCOA2, NCOA3, NCOA4,
NCOA5, NCOA6, NCOR1, NCOR2, NDN, NEK6, NELFE, NFAT5, NFATC2IP, NFE2L1, NFE2L2, NFKB2, NFKBIA, NFKBIB, NFX1, NFYA, NFYC, NKRF, NME1, NME2, NOLC1, NOTCH1, NOTCH2, NOTCH3, NR1D2,
NR1H2, NR2F1, NR2F2, NR2F6, NR6A1, NRAS, NRG1, NRIP1, NRIP2, NSD1, NSMCE3, NUP62, OGT, PA2G4, PABPN1, PAK2, PARD3, PARP1, PATZ1, PAWR, PAX3, PAX6, PBX1, PCGF2, PDCD11,
PDCD4, PDGFA, PDLIM1, PDPK1, PEA15, PEBP1, PEG10, PER1, PFDN5, PFN1, PHB1, PHF12, PHF5A, PIAS3, PIAS4, PIN1, PITX2, PKN1, PKN2, PKNOX1, PLK2, PMF1, PML, PODXL, POLR1C,
POLR2B, POLR2C, POLR2E, POLR2F, POLR2G, POLR2I, POLR2J, POLR2L, POLR3H, POLRMT, POMC, POU2F1, PPARD, PPIE, PPM1D, PPP1CC, PPP1R8, PPP2R5C, PPP3CA, PPP4C, PPP5C, PQBP1, PRDM2, PRDM4, PRDX1,
PREB, PRIM1, PRKAR1A, PRKAR2A, PRKAR2B, PRKCA, PRKCI, PRKDC, PRMT2, PRPF6, PSEN1, PSMC3, PSMC5, PSMD14, PSMD9, PTBP1, PTEN, PTGES2, PTK2, PTMA, PTMS, PTPN1, PTPN11, PTTG1, PURB,
PXN, PYCARD, PYGO2, RAC1, RAC3, RAF1, RALBP1, RAP1A, RAPGEF1, RARA, RARG, RASA1, RBBP7, RBBP8, RBM14, RBM39, RBX1, RELA, RFXANK, RGS12, RHOA, RHOB, RHOC, RING1, RIPK2,
RNF11, RNF14, RNF2, RNF6, RNPS1, RO60, RPL6, RPL7A, RRN3, RSF1, RUVBL1, RXRA, RXRB, SAFB, SALL1, SALL2, SALL4, SAP18, SAR1A, SART3, SATB1, SCAP, SEC61A1, SERPINE1, SERTAD1,
SET, SF1, SFPQ, SFRP1, SH3BP2, SHC1, SIN3A, SIN3B, SIRT1, SIRT2, SIX5, SKI, SKIL, SLC19A2, SLC20A1, SLC2A4RG, SLC35G6, SLC3A1, SMAD1, SMAD2, SMAD3, SMAD4, SMAD5, SMARCA4, SMARCA5,
SMARCC1, SMARCC2, SMARCD1, SMARCD3, SMARCE1, SMURF1, SMURF2, SNAPC3, SNAPC4, SNAPC5, SND1, SNRPC, SNW1, SNX6, SOCS3, SOX10, SOX11, SOX12, SOX2, SOX21, SOX9, SP1, SP2, SP3, SPEN,
SPHK2, SQSTM1, SRA1, SREBF1, SREBF2, SRF, SSB, SSRP1, STAG2, STAMBP, STAT1, STAT2, STAT3, STAT5B, STAT6, STK4, STRAP, STUB1, SUFU, SUMO1, SUMO3, SUPT16H, SUPT3H, SUPT4H1, SUPT5H,
SUV39H1, SUZ12, SYNJ2BP, TAF1, TAF11, TAF15, TAF1B, TAF3, TAF6L, TAF7, TAF9, TAGLN, TARBP2, TARDBP, TAT, TBL1X, TBL1XR1, TBPL1, TBX3, TCEA1, TCEA2, TCERG1, TCF12, TCF19, TCF20,
TCF3, TCF4, TCF7, TCF7L1, TCF7L2, TCFL5, TCOF1, TDG, TEAD1, TEAD2, TEAD3, TEAD4, TFAP4, TFCP2, TFDP1, TFDP2, TFG, TGFB1, TGFBR1, TGFBR3, TGIF2, THOC1, THRAP3, TIAL1, TIAM1,
TIMELESS, TIMP1, TLE1, TLE3, TLE5, TMF1, TMPO, TNFRSF1A, TNFSF10, TOP1, TOP2A, TOPBP1, TOPORS, TP53, TP53BP1, TP53BP2, TRAF2, TRAF3, TRAPPC2, TRIM13, TRIM16, TRIM24, TRIM27, TRIM28, TRIM38,
TRIP11, TRIP13, TRIP4, TRRAP, TSC2, TSC22D1, TSC22D3, TSG101, TTF1, TTF2, TXN, TXNIP, TXNRD1, UBA52, UBE2I, UBP1, UBTF, UCP2, UPF1, VAPA, VDR, VEGFA, VEZF1, VHL, VPS39,
VPS4B, VPS72, VRK1, WIPF1, WWP1, WWTR1, XAB2, XBP1, XIST, XRCC6, YAP1, YBX1, YBX3, YWHAH, YWHAQ, YWHAZ, YY1, ZBTB10, ZBTB14, ZBTB18, ZBTB4, ZBTB7A, ZMYND11, ZNF143, ZNF146,
ZNF148, ZNF224, ZNF24, ZNF254, ZNF263, ZNF274, ZNF281, ZNF367, ZNF384, ZNF423, ZNF496, ZNF589, ZNF593, ZNF76, ZNHIT3

Study: PMID:18689800
Link: http://genesigdb.org/genesigdb/signaturedetail.jsp?signatureId=18689800-TableS5
